# potassium ion homeostasis

Organism: Rattus norvegicus
Source: Gene Ontology annotations
Aspect: biological process
Evidence codes: IMP mutant phenotype; ISO sequence orthology; ISS sequence or structural similarity

Any process involved in the maintenance of an internal steady state of potassium ions within an organism or cell.

Genes annotated directly (2):
- Slc12a4 (solute carrier family 12 member 4): involved in, ISS
- Kcna5 (potassium voltage-gated channel subfamily A member 5): involved in, IMP PMID:12127166

Genes annotated directly: acts upstream of or within, ISO (6):
- Atp12a (ATPase H+/K+ transporting non-gastric alpha2 subunit)
- Atp6v1b1 (ATPase H+ transporting V1 subunit B1)
- Kcnj10 (potassium inwardly-rectifying channel, subfamily J, member 10)
- Scnn1b (sodium channel epithelial 1 subunit beta)
- Umod (uromodulin)
- Upk3a (uroplakin 3A)

Genes annotated directly: involved in, ISO (7):
Cyp11b3, Kcnh2, Kcnq1, Klhl3, Nr3c2, Slc12a6, Wnk1

Further genes annotated to more specific terms (18):
Atp1a1 Atp1a2 Atp1a3 Atp1a4 Atp1b1 Atp1b2 Atp1b3 Atp4a Atp4b Camk2d Drd2 Fxyd2 Kcnj13 Kcnma1 Kctd7 Prkaca Slc12a2 Ywhae

Identifier: GO:0055075
Parent terms: is a monoatomic cation homeostasis; is a inorganic ion homeostasis
Child terms with annotated genes: intracellular potassium ion homeostasis (19)
